GO term: lysozyme activity
Species: Caenorhabditis elegans
Database: Gene Ontology annotations
Description: Catalysis of the hydrolysis of the beta-(1->4) linkages between N-acetylmuramic acid and N-acetyl-D-glucosamine residues in a peptidoglycan.
Identifier: GO:0003796
Synonyms: 1,4-N-acetylmuramidase activity; mucopeptide glucohydrolase activity; mucopeptide N-acetylmuramoylhydrolase activity; muramidase activity; N,O-diacetylmuramidase activity
Parent terms: is a hydrolase activity, hydrolyzing O-glycosyl compounds; is a peptidoglycan muralytic activity
Aspect: molecular function
Evidence codes: IBA biological aspect of ancestor; IDA direct assay; IEA electronic annotation; ISS sequence or structural similarity

Genes annotated directly (7):
- ilys-1 (lysozyme): enables, IEA; IBA
- ilys-2 (Invertebrate-type lysozyme 2): enables, IEA; ISS; IBA
- ilys-3 (Invertebrate-type lysozyme 3): enables, IDA PMID:27525822; IEA; IBA
- ilys-4 (lysozyme): enables, IEA; IBA
- ilys-5 (lysozyme): enables, IEA; IBA
- ilys-6 (Invertebrate-type lysozyme 6): enables, IEA; ISS; IBA
- lys-2 (Lysozyme-like protein 2): enables, IEA; ISS PMID:18423043

Genes annotated directly: enables, IEA (8):
lys-4, lys-1, lys-8, lys-7, lys-5, lys-3, lys-10, lys-6
